LDHB (Homo sapiens): relations recorded in curated interaction databases

LDHB interacts with AAR2 (BioGRID) [PMID 28515276]; ACADM (BioGRID) [PMID 26344197]; ACBD5 (BioGRID) [PMID 34079125]; ACE2 (BioGRID) [PMID 36057605]; ADSL (BioGRID) [PMID 26344197]; AGR2 (BioGRID) [PMID 31436131]; AHCY (IntAct/BioGRID) [PMID 26344197, 28877994]; AHSA1 (BioGRID) [PMID 26344197, 26693507]; ALDH1B1 (BioGRID) [PMID 26344197, 31536960]; ALDH2 (BioGRID) [PMID 26344197, 31536960]; ALDH4A1 (BioGRID) [PMID 26344197]; ALDH7A1 (BioGRID) [PMID 22863883]; ALDOC (BioGRID) [PMID 35831314]; ANAPC2 (BioGRID) [PMID 34079125]; APRT (BioGRID) [PMID 26344197]; ARF1 (BioGRID) [PMID 26344197]; ARF4 (BioGRID) [PMID 26344197]; ARF5 (BioGRID) [PMID 26344197]; ARHGAP24 (BioGRID) [PMID 32203420]; ARHGAP39 (BioGRID) [PMID 32203420]; ARHGEF12 (BioGRID) [PMID 35271311]; ARL16 (BioGRID) [PMID 35844135]; ARMC8 (BioGRID) [PMID 29911972]; ASS1 (BioGRID) [PMID 26344197]; ATF1 (BioGRID) [PMID 25192599].
LDHB interacts with ATF2 (IntAct/BioGRID) [PMID 22304920]; ATG16L1 (BioGRID) [PMID 37689310]; ATP6V0A1 (IntAct) [PMID 27622334]; ATXN3 (BioGRID) [PMID 30455355]; BAG1 (BioGRID) [PMID 34428256]; BAP1 (BioGRID) [PMID 35446349]; BIRC3 (BioGRID) [PMID 30948266]; BMI1 (IntAct) [PMID 34316702]; BRCA1 (BioGRID) [PMID 26831064]; BRD4 (BioGRID) [PMID 31239290]; BTRC (BioGRID) [PMID 36199071]; BZW1 (BioGRID) [PMID 22863883]; CAT (BioGRID) [PMID 26344197]; CCNF (BioGRID) [PMID 33729478]; CCT3 (BioGRID) [PMID 26344197]; CCT6A (BioGRID) [PMID 26344197]; CCT6B (BioGRID) [PMID 26344197]; CDK2 (BioGRID) [PMID 21319273]; CFL1 (BioGRID) [PMID 26344197]; CFL2 (BioGRID) [PMID 26344197]; CFTR (IntAct/BioGRID) [PMID 26618866, 29924966, 36012204]; CHMP4C (BioGRID) [PMID 31586073]; CKAP5 (IntAct/BioGRID) [PMID 26496610]; CKB (BioGRID) [PMID 22863883]; CKS1B (BioGRID) [PMID 19786724].
LDHB interacts with CKS2 (BioGRID) [PMID 19786724]; CLPP (BioGRID) [PMID 31536960]; CNDP2 (BioGRID) [PMID 22863883]; CNOT9 (BioGRID) [PMID 29395067]; COLEC10 (HPRD) [PMID 16236267]; COPS5 (IntAct/BioGRID) [PMID 21145461]; COQ2 (IntAct/BioGRID) [PMID 29128334]; CTNNB1 (BioGRID) [PMID 15492215, 27684187]; CTSD (BioGRID) [PMID 26344197, 35271311]; CTTN (IntAct) [PMID 28877994]; CUL3 (IntAct/BioGRID) [PMID 21145461, 35563538]; CUL4B (IntAct/BioGRID) [PMID 21145461]; DCAF11 (BioGRID) [PMID 37689310]; DDRGK1 (BioGRID) [PMID 32807901]; DIABLO (BioGRID) [PMID 31536960]; DLD (IntAct/BioGRID) [PMID 29128334]; DLST (IntAct/BioGRID) [PMID 29128334]; DNAJA1 (BioGRID) [PMID 26344197]; DNM1L (IntAct/BioGRID) [PMID 29128334]; DOCK7 (BioGRID) [PMID 32203420]; DOCK8 (IntAct/BioGRID) [PMID 32203420]; DOT1L (BioGRID) [PMID 35850772]; DSTN (BioGRID) [PMID 26344197]; DUX4L9 (IntAct/BioGRID) [PMID 26816005]; ECPAS (BioGRID) [PMID 26344197].
LDHB interacts with ECT2 (BioGRID) [PMID 22990118]; EEF1AKMT3 (BioGRID) [PMID 23349634]; EFTUD2 (BioGRID) [PMID 28515276]; EIF4H (BioGRID) [PMID 26344197]; ENO1 (BioGRID) [PMID 26344197]; EP300 (BioGRID) [PMID 33742100]; ETFA (BioGRID) [PMID 26344197]; EWSR1 (BioGRID) [PMID 24999758]; EZH2 (BioGRID) [PMID 36517590]; FAF1 (BioGRID) [PMID 28443643]; FAHD1 (BioGRID) [PMID 26344197]; FAM210A (BioGRID) [PMID 26472760]; FANCD2 (BioGRID) [PMID 31180492]; FGD5 (BioGRID) [PMID 33762435]; FH (BioGRID) [PMID 26344197, 31536960]; FKBP2 (BioGRID) [PMID 35831314]; FLOT1 (BioGRID) [PMID 34079125]; FN1 (IntAct/BioGRID) [PMID 19738201]; FNDC3A (BioGRID) [PMID 32963011]; FTO (BioGRID) [PMID 22863883]; FUS (BioGRID) [PMID 25192599]; FZR1 (BioGRID) [PMID 33306668]; G3BP1 (BioGRID) [PMID 26344197]; G6PD (BioGRID) [PMID 22863883]; GAA (BioGRID) [PMID 26344197].
LDHB interacts with GABRA1 (BioGRID) [PMID 36030824]; GAP43 (BioGRID) [PMID 31536960]; GARRE1 (BioGRID) [PMID 29395067]; GFPT1 (BioGRID) [PMID 26344197]; GINS4 (BioGRID) [PMID 22863883]; GNAI3 (BioGRID) [PMID 22863883]; GNB2 (BioGRID) [PMID 37689310]; GNE (IntAct) [PMID 18560563]; GSK3B (BioGRID) [PMID 30711629]; H2AX (IntAct/BioGRID) [PMID 20000738]; HDAC6 (BioGRID) [PMID 35676659]; HEATR3 (BioGRID) [PMID 35271311]; HEXA (BioGRID) [PMID 31536960]; HEXIM1 (BioGRID) [PMID 29845934]; HMGB1 (IntAct/BioGRID) [PMID 32203420]; HMGB2 (BioGRID) [PMID 22863883]; HNRNPA2B1 (BioGRID) [PMID 22863883]; HNRNPAB (BioGRID) [PMID 22863883]; HNRNPH1 (BioGRID) [PMID 26760575]; HSF1 (BioGRID) [PMID 36339263]; HSPA8 (BioGRID) [PMID 32687490]; HSPA9 (BioGRID) [PMID 26344197]; HTT (IntAct) [PMID 32814053]; HULC (BioGRID) [PMID 32572027]; HUWE1 (BioGRID) [PMID 25147182].
LDHB interacts with IDE (BioGRID) [PMID 26344197]; ISG15 (BioGRID) [PMID 33024031]; ITGA4 (BioGRID) [PMID 22623428]; JUN (IntAct) [PMID 25609649]; KCTD9 (BioGRID) [PMID 36055981]; L1TD1 (IntAct) [PMID 25702638]; LDHA (IntAct/BioGRID) [PMID 21516116, 21988832, 22863883, 22939629, 25416956, 25910212 and 5 more]; LDHC (IntAct/BioGRID) [PMID 28514442, 33961781, 35271311]; LGALS9 (BioGRID) [PMID 31995728]; LIG4 (BioGRID) [PMID 22990118]; LRRK2 (IntAct) [PMID 24725412, 31046837]; MAPK13 (IntAct) [PMID 19135240]; MAPT (IntAct) [PMID 35063084]; MCF2L2 (BioGRID) [PMID 32203420]; MCM2 (BioGRID) [PMID 25963833]; MDH1 (BioGRID) [PMID 26344197]; ME2 (BioGRID) [PMID 31536960]; MEN1 (BioGRID) [PMID 35850772]; METTL14 (IntAct/BioGRID) [PMID 29507755]; MIF (BioGRID) [PMID 26344197]; MOB3C (BioGRID) [PMID 37536630]; MSX2 (BioGRID) [PMID 35356984]; MYC (BioGRID) [PMID 29467282]; MYCBP2 (IntAct/BioGRID) [PMID 21653829]; MYLK4 (IntAct/BioGRID) [PMID 32707033].
LDHB interacts with NAA40 (BioGRID) [PMID 33916271]; NANP (BioGRID) [PMID 26344197]; NAPA (IntAct) [PMID 28877994]; NAPG (IntAct) [PMID 28877994]; NDN (IntAct/BioGRID) [PMID 32529326]; NEPRO (BioGRID) [PMID 26472760]; NGB (BioGRID) [PMID 31405213]; NHERF1 (BioGRID) [PMID 22863883]; NIT2 (BioGRID) [PMID 26344197]; NME2 (BioGRID) [PMID 26344197, 35831314]; NMRAL1 (BioGRID) [PMID 31796584]; NPEPPS (BioGRID) [PMID 22863883]; NR2C2 (BioGRID) [PMID 30463901]; NTRK1 (BioGRID) [PMID 25921289]; NUDCD1 (IntAct) [PMID 29021621]; NUP50 (BioGRID) [PMID 26344197]; OAT (BioGRID) [PMID 31536960]; OBI1 (BioGRID) [PMID 29395067]; OGT (BioGRID) [PMID 32994395]; OTUB1 (IntAct) [PMID 26752685]; PAFAH1B2 (BioGRID) [PMID 22863883]; PAFAH1B3 (BioGRID) [PMID 22863883]; PAK2 (BioGRID) [PMID 22863883]; PARK7 (BioGRID) [PMID 26344197]; PAXIP1 (BioGRID) [PMID 22990118].
LDHB interacts with PCDH7 (BioGRID) [PMID 36762613]; PCMT1 (BioGRID) [PMID 26344197]; PDHA1 (BioGRID) [PMID 26344197]; PEPD (BioGRID) [PMID 26344197]; PEX5 (IntAct/BioGRID) [PMID 25416956]; PFAS (BioGRID) [PMID 22863883]; PGD (BioGRID) [PMID 22863883]; PGK1 (BioGRID) [PMID 26344197]; PGM1 (BioGRID) [PMID 26344197]; PHB1 (BioGRID) [PMID 27025967]; PHB2 (BioGRID) [PMID 26344197]; PHGDH (IntAct/BioGRID) [PMID 26344197, 28877994]; PIH1D1 (BioGRID) [PMID 28515276]; PINK1 (BioGRID) [PMID 31300519]; PKM (BioGRID) [PMID 26344197]; PLEKHA4 (BioGRID) [PMID 31091453]; PLEKHA7 (IntAct) [PMID 28877994]; PML (BioGRID) [PMID 35271311]; POT1 (IntAct/BioGRID) [PMID 21044950]; PPIA (BioGRID) [PMID 26344197]; PPME1 (BioGRID) [PMID 26499835]; PPP4R1 (IntAct/BioGRID) [PMID 26496610]; PPT1 (BioGRID) [PMID 26344197]; PRCP (BioGRID) [PMID 26344197]; PRDX5 (BioGRID) [PMID 26344197].
LDHB interacts with PRKN (IntAct/BioGRID) [PMID 25959826, 32929329, 35256949, 35509820]; PRMT1 (BioGRID) [PMID 34728620]; PRNP (BioGRID) [PMID 36543142]; PRPF8 (BioGRID) [PMID 28515276]; PRPH (BioGRID) [PMID 34079125]; PSIP1 (BioGRID) [PMID 23508102]; PSMB7 (BioGRID) [PMID 35271311]; PSMC2 (BioGRID) [PMID 26344197]; PTBP3 (IntAct) [PMID 22575643]; PTCH1 (BioGRID) [PMID 26885983]; PTEN (BioGRID) [PMID 26561776, 32249768]; PTPRF (BioGRID) [PMID 25458010]; RAB1A (BioGRID) [PMID 26344197]; RAB1B (BioGRID) [PMID 26344197]; RAB25 (BioGRID) [PMID 37232246]; RAB4A (BioGRID) [PMID 37232246]; RAB5A (BioGRID) [PMID 26344197]; RAB5C (BioGRID) [PMID 26344197]; RAC3 (IntAct) [PMID 20195357]; RAD52 (IntAct/BioGRID) [PMID 19338310]; RAF1 (BioGRID) [PMID 34017080]; RBM39 (BioGRID) [PMID 28302793]; RECQL4 (BioGRID) [PMID 29229926]; REPS1 (BioGRID) [PMID 35271311]; RHEB (BioGRID) [PMID 26344197].
LDHB interacts with RIN3 (IntAct/BioGRID) [PMID 32552912]; RIOK1 (BioGRID) [PMID 21081503]; RNF2 (BioGRID) [PMID 24457600]; RNF8 (BioGRID) [PMID 35831895]; RPN1 (IntAct) [PMID 28877994]; RPRD1B (IntAct) [PMID 28877994]; RPS6KA1 (BioGRID) [PMID 22863883]; RPSA (IntAct) [PMID 28877994]; RPTOR (BioGRID) [PMID 25940091]; RRBP1 (IntAct) [PMID 28877994]; RSPRY1 (IntAct) [PMID 28877994]; RUFY1 (BioGRID) [PMID 36282215]; RYBP (IntAct) [PMID 34316702]; SAFB (IntAct) [PMID 28877994]; SAR1B (BioGRID) [PMID 35844135]; SDC4 (IntAct) [PMID 28877994]; SDCBP (IntAct/BioGRID) [PMID 32296183]; SDHA (IntAct/BioGRID) [PMID 29128334]; SEC13 (IntAct) [PMID 28877994]; SEC23A (IntAct) [PMID 28877994]; SEC23B (IntAct) [PMID 28877994]; SEC24C (IntAct) [PMID 28877994]; SEH1L (IntAct) [PMID 28877994]; SEMA7A (IntAct) [PMID 28877994]; SEPHS1 (IntAct) [PMID 28877994].
LDHB interacts with SEPTIN2 (IntAct) [PMID 28877994]; SEPTIN7 (IntAct) [PMID 28877994]; SERPINH1 (IntAct) [PMID 28877994]; SET (IntAct) [PMID 28877994]; SETD1A (IntAct) [PMID 28877994]; SETDB1 (BioGRID) [PMID 27732843]; SF1 (IntAct) [PMID 28877994]; SFPQ (IntAct) [PMID 28877994]; SGF29 (IntAct) [PMID 28877994]; SGTA (IntAct) [PMID 28877994]; SH3GL1 (IntAct) [PMID 28877994]; SH3KBP1 (IntAct) [PMID 28877994]; SHARPIN (BioGRID) [PMID 28775156]; SHKBP1 (IntAct) [PMID 28877994]; SHMT2 (BioGRID) [PMID 31536960]; SIPA1L3 (IntAct) [PMID 28877994]; SLBP (IntAct) [PMID 28877994]; SLC16A11 (IntAct) [PMID 28666119]; SLFN11 (BioGRID) [PMID 33863777]; SLX9 (BioGRID) [PMID 34780483]; SMN1 (IntAct) [PMID 28877994]; SMN2 (IntAct) [PMID 28877994]; SMTN (IntAct) [PMID 28877994]; SMURF1 (BioGRID) [PMID 23184937]; SNAI1 (BioGRID) [PMID 29331416].
LDHB interacts with SNRNP70 (IntAct) [PMID 28877994]; SNW1 (IntAct) [PMID 28877994]; SNX9 (IntAct) [PMID 28877994]; SOAT1 (IntAct/BioGRID) [PMID 29128334]; SOD1 (IntAct/BioGRID) [PMID 26344197, 29128334]; SORBS1 (IntAct) [PMID 28877994]; SORBS2 (IntAct) [PMID 28877994]; SORD (BioGRID) [PMID 26344197]; SOX2 (BioGRID) [PMID 34732716]; SPINT1 (IntAct) [PMID 28877994]; SPOP (BioGRID) [PMID 32905556]; SPRTN (BioGRID) [PMID 33567341]; SPTAN1 (IntAct) [PMID 28877994]; SPTBN1 (IntAct) [PMID 28877994]; SQSTM1 (IntAct) [PMID 28877994]; SRC (IntAct) [PMID 28877994]; SRRM2 (IntAct) [PMID 28877994]; SRRT (IntAct) [PMID 28877994]; SSBP1 (BioGRID) [PMID 31536960]; SSR1 (IntAct) [PMID 28877994]; STAT1 (IntAct) [PMID 26966684]; STAU1 (BioGRID) [PMID 23125841]; STOML2 (IntAct) [PMID 28877994]; STON2 (IntAct) [PMID 28877994]; SUZ12 (BioGRID) [PMID 24457600].
LDHB interacts with TALDO1 (BioGRID) [PMID 26344197]; TBK1 (IntAct) [PMID 14743216]; TENT5C (BioGRID) [PMID 32963011]; TERF1 (IntAct/BioGRID) [PMID 21044950]; TFCP2 (BioGRID) [PMID 31501420]; TGM2 (BioGRID) [PMID 22863883]; TKT (BioGRID) [PMID 26344197]; TP53 (BioGRID) [PMID 32807901]; TPI1 (BioGRID) [PMID 26344197]; TRIM23 (BioGRID) [PMID 35844135]; TRIM25 (IntAct/BioGRID) [PMID 22810585, 29117863]; TRIM67 (BioGRID) [PMID 36215168]; TUBA1A (IntAct) [PMID 27291054]; TUBB3 (IntAct) [PMID 27291054]; TXNDC5 (BioGRID) [PMID 22863883]; UBA1 (BioGRID) [PMID 31536960]; UBC (BioGRID) [PMID 27182664]; UBE2M (BioGRID) [PMID 28581483]; UBE2N (BioGRID) [PMID 26344197]; UBE2O (BioGRID) [PMID 36273042]; UBE2V1 (BioGRID) [PMID 22863883]; UBFD1 (BioGRID) [PMID 22863883]; UBL4A (BioGRID) [PMID 23246001]; UBQLN2 (BioGRID) [PMID 30442662]; UFC1 (BioGRID) [PMID 26344197].
LDHB interacts with UFL1 (BioGRID) [PMID 32807901]; USP14 (BioGRID) [PMID 30425250]; USP40 (BioGRID) [PMID 35605301]; VAV1 (BioGRID) [PMID 32203420]; VCAM1 (IntAct/BioGRID) [PMID 19738201, 22623428]; VCP (BioGRID) [PMID 35562734]; VIM (BioGRID) [PMID 34079125]; VIRMA (BioGRID) [PMID 29507755]; VMP1 (BioGRID) [PMID 28890335]; WDR1 (BioGRID) [PMID 26344197]; YAP1 (BioGRID) [PMID 31501420]; YWHAB (BioGRID) [PMID 22863883, 31536960]; YWHAE (BioGRID) [PMID 31536960]; YWHAG (BioGRID) [PMID 22863883, 31536960]; YWHAQ (BioGRID) [PMID 22863883]; YWHAZ (IntAct/BioGRID) [PMID 15161933, 22863883, 31536960]; ZC3H18 (BioGRID) [PMID 29298432]; ZFP36L2 (BioGRID) [PMID 29449217]; ZNF746 (BioGRID) [PMID 25315684].
LDHB is in a complex with LDHA (IntAct) [PMID 14681455, 15117937, 24816116, 31146503, 33505966].